viable (part 6 of 28)
Candida albicans SC5314, Candida Genome Database phenotype annotations

The ability to grow under standard growth conditions. For S. cerevisiae, this means that visible colonies are formed from single cells on complete glucose medium (YPD) plates at 30 deg C under normal atmospheric conditions.

Identifier: APO:0000113
Parent terms: is a essentiality
Child terms with annotated genes: viable (caspofungin) (8); viable (L-lysine) (1); viable (fluconazole) (1); viable (adenine) (1)
Aspect: observable

Genes whose perturbation gives this phenotype, continued:
- CAALFM_CR07120CA (uncharacterized protein): null, haploid, large-scale survey, synthetic complete medium (SDC), 30 deg PMID:30377286
- CTP1: null, haploid, large-scale survey, synthetic complete medium (SDC), 30 deg PMID:30377286
- CAALFM_C400590CA: null, haploid, large-scale survey, synthetic complete medium (SDC), 30 deg PMID:30377286
- CAALFM_C604080WA: repressible, homozygous diploid, large-scale survey, under repressive conditions PMID:34764269; null, haploid, large-scale survey, synthetic complete medium (SDC), 30 deg PMID:30377286; null, heterozygous diploid, large-scale survey PMID:17604452
- GAT1: null, homozygous diploid, classical genetics PMID:17369441; null, heterozygous diploid, classical genetics PMID:14617156; null, homozygous diploid, classical genetics PMID:14617156; 2 more
- SMC5: null, heterozygous diploid, large-scale survey PMID:17604452; null, heterozygous diploid, classical genetics, heterozygous transposon insertion PMID:12773383
- CAALFM_C112370WA (uncharacterized protein): null, haploid, large-scale survey, synthetic complete medium (SDC), 30 deg PMID:30377286
- CAALFM_C111090CA (cleavage polyadenylation factor subunit): null, heterozygous diploid, large-scale survey PMID:17604452
- RPB4: null, heterozygous diploid, classical genetics, heterozygous transposon insertion PMID:12773383
- C4_06750C_A: repressible, homozygous diploid, large-scale survey, under repressive conditions PMID:34764269
- SEN2: null, heterozygous diploid, large-scale survey PMID:17604452
- SWI6: null, homozygous diploid, classical genetics PMID:21257795; null, heterozygous diploid, large-scale survey PMID:17604452
- VPS52: null, heterozygous diploid, large-scale survey PMID:17604452; repressible, homozygous diploid, large-scale survey, under repressive conditions PMID:34764269; null, homozygous diploid, systematic mutation set PMID:20141603
- VIP1: null, haploid, large-scale survey, synthetic complete medium (SDC), 30 deg PMID:30377286; null, homozygous diploid, classical genetics PMID:33085539
- CAALFM_C112140WA: null, haploid, large-scale survey, synthetic complete medium (SDC), 30 deg PMID:30377286
- BNI1: null, homozygous diploid, classical genetics PMID:16215178; null, homozygous diploid, classical genetics PMID:15914538; null, haploid, large-scale survey, synthetic complete medium (SDC), 30 deg PMID:30377286; 4 more
- CAALFM_C404670CA: null, haploid, large-scale survey, synthetic complete medium (SDC), 30 deg PMID:30377286
- SAK1: null, haploid, large-scale survey, synthetic complete medium (SDC), 30 deg PMID:30377286; repressible, homozygous diploid, large-scale survey, under repressive conditions PMID:34764269; null, heterozygous diploid, large-scale survey PMID:17604452
- MET12: null, haploid, large-scale survey, synthetic complete medium (SDC), 30 deg PMID:30377286
- CAALFM_CR05210WA: null, homozygous diploid, systematic mutation set PMID:20543849; null, haploid, large-scale survey, synthetic complete medium (SDC), 30 deg PMID:30377286
- MST1: null, heterozygous diploid, large-scale survey PMID:17604452
- MED17: null, heterozygous diploid, large-scale survey PMID:17604452
- RIF1: null, haploid, large-scale survey, synthetic complete medium (SDC), 30 deg PMID:30377286
- CAALFM_C406140CA: null, heterozygous diploid, large-scale survey PMID:17604452; null, haploid, large-scale survey, synthetic complete medium (SDC), 30 deg PMID:30377286
- CAALFM_CR02340WA: null, haploid, large-scale survey, synthetic complete medium (SDC), 30 deg PMID:30377286
- APC1: null, heterozygous diploid, large-scale survey PMID:17604452
- YCS4: null, heterozygous diploid, large-scale survey PMID:17604452
- CCN1: null, heterozygous diploid, large-scale survey PMID:17604452; null, homozygous diploid, systematic mutation set PMID:20543849; null, heterozygous diploid, classical genetics PMID:10330142; 4 more
- CAALFM_C701570CA: null, haploid, large-scale survey, synthetic complete medium (SDC), 30 deg PMID:30377286; null, heterozygous diploid, large-scale survey PMID:17604452
- CAALFM_C104280CA: null, heterozygous diploid, large-scale survey PMID:17604452
- CAALFM_C400080CA: null, heterozygous diploid, large-scale survey PMID:17604452; null, haploid, large-scale survey, synthetic complete medium (SDC), 30 deg PMID:30377286; repressible, homozygous diploid, large-scale survey, under repressive conditions PMID:34764269; 1 more
- CAALFM_CR00420WA: null, heterozygous diploid, large-scale survey PMID:17604452; null, haploid, large-scale survey, synthetic complete medium (SDC), 30 deg PMID:30377286
- PLC2 (Plc2p): null, homozygous diploid, classical genetics, minimal or rich media, wild-type growth rate PMID:16207920
- CAALFM_C102730WA: null, haploid, large-scale survey, synthetic complete medium (SDC), 30 deg PMID:30377286
- CAALFM_C114550CA: null, haploid, large-scale survey, synthetic complete medium (SDC), 30 deg PMID:30377286
- PRE2: null, heterozygous diploid, large-scale survey PMID:17604452
- RHT1: null, haploid, large-scale survey, synthetic complete medium (SDC), 30 deg PMID:30377286
- IAH1 (isoamyl acetate-hydrolyzing esterase): null, haploid, large-scale survey, synthetic complete medium (SDC), 30 deg PMID:30377286; null, heterozygous diploid, large-scale survey PMID:17604452
- CAALFM_C300680CA: null, haploid, large-scale survey, synthetic complete medium (SDC), 30 deg PMID:30377286
- AGE1: null, haploid, large-scale survey, synthetic complete medium (SDC), 30 deg PMID:30377286
- CAALFM_C204100WA: null, homozygous diploid, systematic mutation set PMID:14663094; null, haploid, large-scale survey, synthetic complete medium (SDC), 30 deg PMID:30377286
- CAALFM_C301340WA: null, haploid, large-scale survey, synthetic complete medium (SDC), 30 deg PMID:30377286
- CAALFM_C207390CA: null, haploid, large-scale survey, synthetic complete medium (SDC), 30 deg PMID:30377286
- CAALFM_C306260CA: null, haploid, large-scale survey, synthetic complete medium (SDC), 30 deg PMID:30377286
- CAALFM_C205960CA: null, haploid, large-scale survey, synthetic complete medium (SDC), 30 deg PMID:30377286
- CAALFM_C300440WA: null, haploid, large-scale survey, synthetic complete medium (SDC), 30 deg PMID:30377286
- NTH1: null, haploid, large-scale survey, synthetic complete medium (SDC), 30 deg PMID:30377286; null, homozygous diploid, systematic mutation set PMID:14663094; null, heterozygous diploid, large-scale survey PMID:17604452; 3 more
- PGA56: null, homozygous diploid, classical genetics, strain is Sou+ and monosomic for Chr. 5 PMID:16099828
- BUB1: null, haploid, large-scale survey, synthetic complete medium (SDC), 30 deg PMID:30377286; null, heterozygous diploid, large-scale survey PMID:17604452
- CAALFM_C702930CA: null, heterozygous diploid, large-scale survey PMID:17604452
- CAALFM_C700680WA: null, haploid, large-scale survey, synthetic complete medium (SDC), 30 deg PMID:30377286
- CAALFM_C106380CA: null, haploid, large-scale survey, synthetic complete medium (SDC), 30 deg PMID:30377286
- EXO84: null, heterozygous diploid, large-scale survey PMID:17604452
- DAL8: null, haploid, large-scale survey, synthetic complete medium (SDC), 30 deg PMID:30377286; null, heterozygous diploid, large-scale survey PMID:17604452
- CAALFM_C301560WA: null, heterozygous diploid, large-scale survey PMID:17604452
- CAALFM_C108710WA: null, haploid, large-scale survey, synthetic complete medium (SDC), 30 deg PMID:30377286
- NUP82: null, heterozygous diploid, large-scale survey PMID:17604452
- ZCF5: null, homozygous diploid, systematic mutation set PMID:15964282; null, homozygous diploid, classical genetics PMID:22073120; repressible, homozygous diploid, large-scale survey, under repressive conditions PMID:34764269
- TRX2: null, haploid, large-scale survey, synthetic complete medium (SDC), 30 deg PMID:30377286
- CAALFM_C103140WA: null, haploid, large-scale survey, synthetic complete medium (SDC), 30 deg PMID:30377286
- BTS1 (farnesyltranstransferase): null, haploid, large-scale survey, synthetic complete medium (SDC), 30 deg PMID:30377286; null, heterozygous diploid, large-scale survey PMID:17604452
- SEC24: null, heterozygous diploid, large-scale survey PMID:17604452
- MDR1: null, heterozygous diploid, large-scale survey PMID:17604452; overexpression, heterozygous diploid, classical genetics PMID:15114480; null, heterozygous diploid, classical genetics PMID:8891134; 8 more
- TPI1: null, heterozygous diploid, large-scale survey PMID:17604452; repressible, homozygous diploid, large-scale survey, under repressive conditions PMID:34764269
- PGA54: null, haploid, large-scale survey, synthetic complete medium (SDC), 30 deg PMID:30377286
- CAALFM_C107220WA: null, homozygous diploid, systematic mutation set PMID:20543849; null, heterozygous diploid, classical genetics PMID:20023067; null, homozygous diploid, classical genetics PMID:20023067; 1 more
- CAALFM_C110520WA: null, haploid, large-scale survey, synthetic complete medium (SDC), 30 deg PMID:30377286
- CAALFM_C303210WA: null, heterozygous diploid, large-scale survey PMID:17604452; null, haploid, large-scale survey, synthetic complete medium (SDC), 30 deg PMID:30377286
- DLD2: null, heterozygous diploid, large-scale survey PMID:17604452; null, haploid, large-scale survey, synthetic complete medium (SDC), 30 deg PMID:30377286
- RSN1: null, haploid, large-scale survey, synthetic complete medium (SDC), 30 deg PMID:30377286
- FAV2: null, haploid, large-scale survey, synthetic complete medium (SDC), 30 deg PMID:30377286
- ZCF17: null, haploid, large-scale survey, synthetic complete medium (SDC), 30 deg PMID:30377286; null, homozygous diploid, systematic mutation set PMID:15964282; null, homozygous diploid, classical genetics PMID:22073120
- CAALFM_CR08470WA: repressible, homozygous diploid, large-scale survey, under repressive conditions PMID:34764269
- CAALFM_C110810WA: null, haploid, large-scale survey, synthetic complete medium (SDC), 30 deg PMID:30377286; null, homozygous diploid, systematic mutation set PMID:20543849
- CAALFM_C100860WA: null, haploid, large-scale survey, synthetic complete medium (SDC), 30 deg PMID:30377286; null, heterozygous diploid, large-scale survey PMID:17604452
- CAALFM_C402190CA: null, haploid, large-scale survey, synthetic complete medium (SDC), 30 deg PMID:30377286; null, heterozygous diploid, large-scale survey PMID:17604452
- CAALFM_C110250CA: null, haploid, large-scale survey, synthetic complete medium (SDC), 30 deg PMID:30377286; null, homozygous diploid, classical genetics PMID:31239372
- NAM7: null, heterozygous diploid, large-scale survey PMID:17604452; null, haploid, large-scale survey, synthetic complete medium (SDC), 30 deg PMID:30377286
- JLP12: null, haploid, large-scale survey, synthetic complete medium (SDC), 30 deg PMID:30377286; null, heterozygous diploid, large-scale survey PMID:17604452
- EAP1: null, heterozygous diploid, large-scale survey PMID:17604452; null, homozygous diploid, systematic mutation set PMID:20543849; null, haploid, large-scale survey, synthetic complete medium (SDC), 30 deg PMID:30377286; 1 more
- YDC1: null, haploid, large-scale survey, synthetic complete medium (SDC), 30 deg PMID:30377286; null, heterozygous diploid, large-scale survey PMID:17604452
- CAALFM_C603300CA: null, heterozygous diploid, large-scale survey PMID:17604452; null, haploid, large-scale survey, synthetic complete medium (SDC), 30 deg PMID:30377286
- BEM1: repressible, heterozygous diploid, classical genetics PMID:12582118
- AMN1 (Amn1p): null, haploid, large-scale survey, synthetic complete medium (SDC), 30 deg PMID:30377286
- SER1: null, heterozygous diploid, large-scale survey PMID:17604452; null, haploid, large-scale survey, synthetic complete medium (SDC), 30 deg PMID:30377286
- CAALFM_C102370CA: null, haploid, large-scale survey, synthetic complete medium (SDC), 30 deg PMID:30377286
- CAALFM_C202130CA: null, haploid, large-scale survey, synthetic complete medium (SDC), 30 deg PMID:30377286
- FDH3: null, haploid, large-scale survey, synthetic complete medium (SDC), 30 deg PMID:30377286; null, heterozygous diploid, large-scale survey PMID:17604452; null, homozygous diploid, classical genetics PMID:26039593
- TIM23: null, heterozygous diploid, large-scale survey PMID:17604452
- GCD6: null, heterozygous diploid, large-scale survey PMID:17604452
- CAALFM_C104220CA: repressible, homozygous diploid, large-scale survey, under repressive conditions PMID:34764269; null, haploid, large-scale survey, synthetic complete medium (SDC), 30 deg PMID:30377286
- ECM33: null, homozygous diploid, classical genetics PMID:15470113; null, homozygous diploid, classical genetics, URA3 restored during strain construction PMID:18546157; null, haploid, large-scale survey, synthetic complete medium (SDC), 30 deg PMID:30377286; 2 more
- CAALFM_C305150WA: null, heterozygous diploid, large-scale survey PMID:17604452; repressible, homozygous diploid, large-scale survey, under repressive conditions PMID:34764269
- ECM21: null, haploid, large-scale survey, synthetic complete medium (SDC), 30 deg PMID:30377286; null, homozygous diploid, systematic mutation set PMID:14663094; null, homozygous diploid, classical genetics PMID:17873081
- CAALFM_C201490CA: null, heterozygous diploid, large-scale survey PMID:17604452
- CAALFM_C104180WA (uncharacterized protein): repressible, homozygous diploid, large-scale survey, under repressive conditions PMID:34764269
- SAM51: null, homozygous diploid, classical genetics PMID:23151513; null, haploid, large-scale survey, synthetic complete medium (SDC), 30 deg PMID:30377286
- CAALFM_C702520WA: null, haploid, large-scale survey, synthetic complete medium (SDC), 30 deg PMID:30377286
- PSF3: repressible, homozygous diploid, large-scale survey, under repressive conditions PMID:34764269
- CHT3: null, heterozygous diploid, classical genetics PMID:16214381; null, homozygous diploid, classical genetics PMID:16214381; null, heterozygous diploid, large-scale survey PMID:17604452; 1 more
- MTM1 (Mtm1p): null, heterozygous diploid, large-scale survey PMID:17604452
- ATG10: null, haploid, large-scale survey, synthetic complete medium (SDC), 30 deg PMID:30377286; repressible, homozygous diploid, large-scale survey, under repressive conditions PMID:34764269
- CAALFM_CR08430WA: null, homozygous diploid, systematic mutation set PMID:20543849; null, heterozygous diploid, classical genetics, heterozygous transposon insertion PMID:12773383; null, heterozygous diploid, large-scale survey PMID:17604452; 1 more
- CAALFM_C203360WA (AMP deaminase): null, haploid, large-scale survey, synthetic complete medium (SDC), 30 deg PMID:30377286; null, heterozygous diploid, large-scale survey PMID:17604452
- DRE2: null, heterozygous diploid, large-scale survey PMID:17604452
- CAALFM_C601120CA: null, heterozygous diploid, large-scale survey PMID:17604452; null, haploid, large-scale survey, synthetic complete medium (SDC), 30 deg PMID:30377286; repressible, homozygous diploid, large-scale survey, under repressive conditions PMID:34764269
- GNA1: null, heterozygous diploid, large-scale survey PMID:17604452; null, homozygous diploid, classical genetics PMID:10878139; null, heterozygous diploid, classical genetics PMID:10878139
- CAALFM_C303760WA: null, haploid, large-scale survey, synthetic complete medium (SDC), 30 deg PMID:30377286
- CAALFM_C108350CA: null, haploid, large-scale survey, synthetic complete medium (SDC), 30 deg PMID:30377286
- ERG251: null, homozygous diploid, classical genetics PMID:39078851; null, haploid, large-scale survey, synthetic complete medium (SDC), 30 deg PMID:30377286; null, heterozygous diploid, large-scale survey PMID:17604452
- CAALFM_CR09660WA: null, haploid, large-scale survey, synthetic complete medium (SDC), 30 deg PMID:30377286
- CAALFM_C203170WA (uncharacterized protein): null, haploid, large-scale survey, synthetic complete medium (SDC), 30 deg PMID:30377286; null, heterozygous diploid, large-scale survey PMID:17604452
- CAALFM_C501710CA: null, heterozygous diploid, large-scale survey PMID:17604452; repressible, homozygous diploid, large-scale survey, under repressive conditions PMID:34764269
- RPL13: null, heterozygous diploid, large-scale survey PMID:17604452
- CAALFM_CR05160CA: null, haploid, large-scale survey, synthetic complete medium (SDC), 30 deg PMID:30377286
- SUV3: null, homozygous diploid, classical genetics PMID:34229573; null, homozygous diploid, systematic mutation set PMID:14663094; null, heterozygous diploid, large-scale survey PMID:17604452
- CAALFM_CR10510WA: null, haploid, large-scale survey, synthetic complete medium (SDC), 30 deg PMID:30377286; null, heterozygous diploid, large-scale survey PMID:17604452
- CAALFM_C107390WA (uncharacterized protein): null, haploid, large-scale survey, synthetic complete medium (SDC), 30 deg PMID:30377286; repressible, homozygous diploid, large-scale survey, under repressive conditions PMID:34764269
- GIR2: null, haploid, large-scale survey, synthetic complete medium (SDC), 30 deg PMID:30377286
- CAALFM_C306520CA: null, heterozygous diploid, large-scale survey PMID:17604452
- CAALFM_C100820WA: null, haploid, large-scale survey, synthetic complete medium (SDC), 30 deg PMID:30377286
- SNU13: null, heterozygous diploid, large-scale survey PMID:17604452
- CAALFM_C304190WA: null, haploid, large-scale survey, synthetic complete medium (SDC), 30 deg PMID:30377286
- EIS1: null, haploid, large-scale survey, synthetic complete medium (SDC), 30 deg PMID:30377286
- TRY5: null, homozygous diploid, classical genetics, insertion mutant, independent SN152 deletion mutant strain also tested PMID:22359502; null, homozygous diploid, classical genetics PMID:17873081; null, haploid, large-scale survey, synthetic complete medium (SDC), 30 deg PMID:30377286; 1 more
- CAALFM_C503040WA: null, haploid, large-scale survey, synthetic complete medium (SDC), 30 deg PMID:30377286
- SEC28: null, haploid, large-scale survey, synthetic complete medium (SDC), 30 deg PMID:30377286
- CAALFM_C502190CA: null, haploid, large-scale survey, synthetic complete medium (SDC), 30 deg PMID:30377286
- CAALFM_CR01370CA (mitochondrial 37S ribosomal protein uS15m): repressible, homozygous diploid, large-scale survey, under repressive conditions PMID:34764269
- CAALFM_C404350WA: null, haploid, large-scale survey, synthetic complete medium (SDC), 30 deg PMID:30377286
- CAALFM_CR04330WA: repressible, homozygous diploid, large-scale survey, under repressive conditions PMID:34764269
- APT1: null, heterozygous diploid, large-scale survey PMID:17604452; null, haploid, large-scale survey, synthetic complete medium (SDC), 30 deg PMID:30377286
- EHT1: repressible, homozygous diploid, large-scale survey, under repressive conditions PMID:34764269; null, haploid, large-scale survey, synthetic complete medium (SDC), 30 deg PMID:30377286
- PHA2: null, heterozygous diploid, large-scale survey PMID:17604452
- CAALFM_C109620CA: null, haploid, large-scale survey, synthetic complete medium (SDC), 30 deg PMID:30377286
- UBA2 (E1 ubiquitin-activating protein): null, haploid, large-scale survey, synthetic complete medium (SDC), 30 deg PMID:30377286; null, heterozygous diploid, large-scale survey PMID:17604452
- RPN2: null, heterozygous diploid, large-scale survey PMID:17604452
- CAALFM_C102020WA: null, haploid, large-scale survey, synthetic complete medium (SDC), 30 deg PMID:30377286
- CAALFM_CR10750CA: repressible, homozygous diploid, large-scale survey, under repressive conditions PMID:34764269; null, haploid, large-scale survey, synthetic complete medium (SDC), 30 deg PMID:30377286
- RBT7: null, haploid, large-scale survey, synthetic complete medium (SDC), 30 deg PMID:30377286; null, heterozygous diploid, large-scale survey PMID:17604452
- ATG13: null, haploid, large-scale survey, synthetic complete medium (SDC), 30 deg PMID:30377286; null, heterozygous diploid, large-scale survey PMID:17604452; null, homozygous diploid, classical genetics PMID:38132782
- GCR3: null, heterozygous diploid, large-scale survey PMID:17604452; null, haploid, large-scale survey, synthetic complete medium (SDC), 30 deg PMID:30377286; repressible, heterozygous diploid, large-scale survey PMID:38980041
- SPC3: null, heterozygous diploid, large-scale survey PMID:17604452; null, heterozygous diploid, classical genetics PMID:15300682
- GNP3: null, heterozygous diploid, large-scale survey PMID:17604452; null, haploid, large-scale survey, synthetic complete medium (SDC), 30 deg PMID:30377286
- TLO16: null, heterozygous diploid, large-scale survey PMID:17604452
- ALT1: null, haploid, large-scale survey, synthetic complete medium (SDC), 30 deg PMID:30377286; null, heterozygous diploid, large-scale survey PMID:17604452
- ATG1: null, homozygous diploid, classical genetics PMID:38132782; null, homozygous diploid, classical genetics PMID:25711686; null, heterozygous diploid, large-scale survey PMID:17604452; 1 more
- CAALFM_C700600CA: null, haploid, large-scale survey, synthetic complete medium (SDC), 30 deg PMID:30377286; repressible, homozygous diploid, large-scale survey, under repressive conditions PMID:34764269
- CAALFM_CR07030CA: null, heterozygous diploid, large-scale survey PMID:17604452
- CAALFM_C210700CA: repressible, homozygous diploid, large-scale survey, under repressive conditions PMID:34764269
- MLH3: null, haploid, large-scale survey, synthetic complete medium (SDC), 30 deg PMID:30377286; null, heterozygous diploid, large-scale survey PMID:17604452
- QDR3 (Qdr3p): null, heterozygous diploid, large-scale survey PMID:17604452; null, haploid, large-scale survey, synthetic complete medium (SDC), 30 deg PMID:30377286
- PEP12: null, homozygous diploid, systematic mutation set PMID:20543849; null, homozygous diploid, classical genetics PMID:20023068; null, haploid, large-scale survey, synthetic complete medium (SDC), 30 deg PMID:30377286; 1 more
- RPD3: null, homozygous diploid, classical genetics PMID:19555456; null, haploid, large-scale survey, synthetic complete medium (SDC), 30 deg PMID:30377286
- NOP10: null, heterozygous diploid, large-scale survey PMID:17604452
- UFE1: null, heterozygous diploid, large-scale survey PMID:17604452
- CAALFM_C403600CA: null, haploid, large-scale survey, synthetic complete medium (SDC), 30 deg PMID:30377286; null, homozygous diploid, systematic mutation set PMID:20543849
- CAALFM_C101540WA: null, haploid, large-scale survey, synthetic complete medium (SDC), 30 deg PMID:30377286
- CAALFM_C702210WA: null, haploid, large-scale survey, synthetic complete medium (SDC), 30 deg PMID:30377286
- CAALFM_CR03480WA: null, haploid, large-scale survey, synthetic complete medium (SDC), 30 deg PMID:30377286
- VID21: null, haploid, large-scale survey, synthetic complete medium (SDC), 30 deg PMID:30377286
- JIP5: null, heterozygous diploid, large-scale survey PMID:17604452; null, homozygous diploid, systematic mutation set PMID:14663094
- RFA2: null, heterozygous diploid, large-scale survey PMID:17604452
- CAALFM_C306950WA: null, haploid, large-scale survey, synthetic complete medium (SDC), 30 deg PMID:30377286; repressible, homozygous diploid, large-scale survey, under repressive conditions PMID:34764269
- GCD1: null, heterozygous diploid, large-scale survey PMID:17604452
- CAALFM_C600390WA: null, heterozygous diploid, large-scale survey PMID:17604452; repressible, homozygous diploid, large-scale survey, under repressive conditions PMID:34764269
- LAF1: null, heterozygous diploid, large-scale survey PMID:17604452; null, haploid, large-scale survey, synthetic complete medium (SDC), 30 deg PMID:30377286
- ATG11: null, homozygous diploid, classical genetics PMID:38132782; null, heterozygous diploid, large-scale survey PMID:17604452; null, haploid, large-scale survey, synthetic complete medium (SDC), 30 deg PMID:30377286
- NSG2: null, homozygous diploid, classical genetics PMID:29515531; null, haploid, large-scale survey, synthetic complete medium (SDC), 30 deg PMID:30377286
- CAALFM_CR04490CA: null, heterozygous diploid, large-scale survey PMID:17604452; null, haploid, large-scale survey, synthetic complete medium (SDC), 30 deg PMID:30377286; null, homozygous diploid, systematic mutation set PMID:20543849
- ASR3: null, haploid, large-scale survey, synthetic complete medium (SDC), 30 deg PMID:30377286
- CAALFM_C113690CA: null, haploid, large-scale survey, synthetic complete medium (SDC), 30 deg PMID:30377286; null, heterozygous diploid, large-scale survey PMID:17604452
- CAALFM_C200880WA: repressible, homozygous diploid, large-scale survey, under repressive conditions PMID:34764269; null, haploid, large-scale survey, synthetic complete medium (SDC), 30 deg PMID:30377286; null, heterozygous diploid, large-scale survey PMID:17604452
- CAALFM_C302290WA (uncharacterized protein): null, haploid, large-scale survey, synthetic complete medium (SDC), 30 deg PMID:30377286
- CAALFM_C305660CA (uncharacterized protein): null, haploid, large-scale survey, synthetic complete medium (SDC), 30 deg PMID:30377286; null, heterozygous diploid, large-scale survey PMID:17604452
- POL1: null, heterozygous diploid, large-scale survey PMID:17604452
- CAALFM_C104910CA: null, haploid, large-scale survey, synthetic complete medium (SDC), 30 deg PMID:30377286
- LRG1: repressible, homozygous diploid, large-scale survey, under repressive conditions PMID:34764269; null, heterozygous diploid, large-scale survey PMID:17604452; null, homozygous diploid, classical genetics PMID:27788136
- RIB4: null, heterozygous diploid, large-scale survey PMID:17604452
- CAALFM_C106320WA: null, haploid, large-scale survey, synthetic complete medium (SDC), 30 deg PMID:30377286
- CAALFM_C500600CA: null, haploid, large-scale survey, synthetic complete medium (SDC), 30 deg PMID:30377286
- ARO80: null, homozygous diploid, systematic mutation set PMID:14663094; null, homozygous diploid, systematic mutation set PMID:20543849; null, haploid, large-scale survey, synthetic complete medium (SDC), 30 deg PMID:30377286
- POL5: null, heterozygous diploid, large-scale survey PMID:17604452
- DTR1: null, haploid, large-scale survey, synthetic complete medium (SDC), 30 deg PMID:30377286; null, heterozygous diploid, large-scale survey PMID:17604452
- ARC18: null, heterozygous diploid, large-scale survey PMID:17604452
- CAALFM_C102060WA: null, haploid, large-scale survey, synthetic complete medium (SDC), 30 deg PMID:30377286
- RMS1: null, haploid, large-scale survey, synthetic complete medium (SDC), 30 deg PMID:30377286
- CAALFM_C306860CA: null, haploid, large-scale survey, synthetic complete medium (SDC), 30 deg PMID:30377286; null, heterozygous diploid, large-scale survey PMID:17604452
- C1_14370W_A: repressible, homozygous diploid, large-scale survey, under repressive conditions PMID:34764269
- CAALFM_C704090CA: null, haploid, large-scale survey, synthetic complete medium (SDC), 30 deg PMID:30377286
- MEP2: null, haploid, large-scale survey, synthetic complete medium (SDC), 30 deg PMID:30377286; null, heterozygous diploid, large-scale survey PMID:17604452; null, homozygous diploid, classical genetics PMID:15819622
- CAALFM_C604420WA: null, haploid, large-scale survey, synthetic complete medium (SDC), 30 deg PMID:30377286
- CAALFM_C205490WA: null, haploid, large-scale survey, synthetic complete medium (SDC), 30 deg PMID:30377286
- LPI9: null, heterozygous diploid, large-scale survey PMID:17604452; null, haploid, large-scale survey, synthetic complete medium (SDC), 30 deg PMID:30377286
- AGE3: null, heterozygous diploid, large-scale survey PMID:17604452; null, homozygous diploid, systematic mutation set PMID:15964282; null, haploid, large-scale survey, synthetic complete medium (SDC), 30 deg PMID:30377286; 3 more
- EAF6: null, haploid, large-scale survey, synthetic complete medium (SDC), 30 deg PMID:30377286
- SFL2: null, haploid, large-scale survey, synthetic complete medium (SDC), 30 deg PMID:30377286; null, heterozygous diploid, classical genetics PMID:20023067; null, homozygous diploid, classical genetics PMID:21205158; 1 more
- CFL2: null, haploid, large-scale survey, synthetic complete medium (SDC), 30 deg PMID:30377286; null, homozygous diploid, systematic mutation set PMID:20543849; null, heterozygous diploid, large-scale survey PMID:17604452
- GAP1: null, haploid, large-scale survey, synthetic complete medium (SDC), 30 deg PMID:30377286; null, homozygous diploid, classical genetics PMID:28028545; null, homozygous diploid, classical genetics PMID:12949183; 1 more
- PGI1: null, heterozygous diploid, large-scale survey PMID:17604452
- RCE1: repressible, homozygous diploid, large-scale survey, under repressive conditions PMID:34764269; null, homozygous diploid, systematic mutation set PMID:20543849; null, haploid, large-scale survey, synthetic complete medium (SDC), 30 deg PMID:30377286
- CAALFM_C207290WA: null, haploid, large-scale survey, synthetic complete medium (SDC), 30 deg PMID:30377286; null, homozygous diploid, classical genetics PMID:21414038
- THI13: null, haploid, large-scale survey, synthetic complete medium (SDC), 30 deg PMID:30377286; null, homozygous diploid, systematic mutation set PMID:14663094
- DHH1: null, homozygous diploid, classical genetics PMID:40096135
- ARO7: repressible, heterozygous diploid, classical genetics, on SD medium under repression with dox PMID:39918333; null, heterozygous diploid, large-scale survey PMID:17604452
- CAALFM_CR03980WA: null, haploid, large-scale survey, synthetic complete medium (SDC), 30 deg PMID:30377286
- FGR22: null, homozygous diploid, systematic mutation set PMID:20543849; null, heterozygous diploid, large-scale survey PMID:17604452; null, heterozygous diploid, classical genetics, heterozygous deletion PMID:12773383; 1 more
- CAALFM_C305550CA: null, haploid, large-scale survey, synthetic complete medium (SDC), 30 deg PMID:30377286; null, homozygous diploid, systematic mutation set PMID:20543849; null, heterozygous diploid, large-scale survey PMID:17604452
- CR_10470C_A: null, heterozygous diploid, large-scale survey PMID:17604452
- PEP7: null, homozygous diploid, systematic mutation set PMID:20543849; null, heterozygous diploid, large-scale survey PMID:17604452; null, haploid, large-scale survey, synthetic complete medium (SDC), 30 deg PMID:30377286; 4 more
- CAALFM_C702350CA: null, haploid, large-scale survey, synthetic complete medium (SDC), 30 deg PMID:30377286
- SFL1: null, haploid, large-scale survey, synthetic complete medium (SDC), 30 deg PMID:30377286; null, homozygous diploid, classical genetics PMID:17766464; null, homozygous diploid, classical genetics PMID:17715361
